Organism: Homo sapiens
Source: Probes & Drugs

Targets (5):
- ABL1 (ABL proto-oncogene 1, non-receptor tyrosine kinase): biochemical pActivity 5.85
- KIT (KIT proto-oncogene, receptor tyrosine kinase): biochemical pActivity 7.85; cellular pActivity 7.55
- LCK (LCK proto-oncogene, Src family tyrosine kinase): biochemical pActivity 5.77
- PDGFRA (platelet derived growth factor receptor alpha): biochemical pActivity 8.05
- SRC (SRC proto-oncogene, non-receptor tyrosine kinase): biochemical pActivity 6.07

Compound: PD005103
